Gene list: TGF beta receptor signaling in skeletal dysplasias
Species: Homo sapiens
Database: Harmonizome dataset WikiPathways Pathways 2024
Link: https://www.wikipathways.org/pathways/WP4816.html
Set type: pathway
Association: protein-pathway associations from curated pathways
Measurement: association by literature curation

Genes (58):
- INHBA (inhibin subunit beta A)
- FST (follistatin)
- ITGB6 (integrin subunit beta 6)
- LIF (LIF interleukin 6 family cytokine)
- SKIL (SKI like proto-oncogene)
- EP300 (EP300 lysine acetyltransferase)
- RUNX3 (RUNX family transcription factor 3)
- THBS1 (thrombospondin 1)
- SKI (SKI proto-oncogene)
- SMAD1 (SMAD family member 1)
- MAPK3 (mitogen-activated protein kinase 3)
- SMAD4 (SMAD family member 4)
- TGFBR2 (transforming growth factor beta receptor 2)
- FOS (Fos proto-oncogene, AP-1 transcription factor subunit)
- NFKB1 (nuclear factor kappa B subunit 1)
- BMP4 (bone morphogenetic protein 4)
- CREBBP (CREB binding lysine acetyltransferase)
- SMAD6 (SMAD family member 6)
- MAPK9 (mitogen-activated protein kinase 9)
- LEFTY2 (left-right determination factor 2)
- HRAS (HRas proto-oncogene, GTPase)
- ZEB2 (zinc finger E-box binding homeobox 2)
- TGFBR1 (transforming growth factor beta receptor 1)
- STAT1 (signal transducer and activator of transcription 1)
- SMAD7 (SMAD family member 7)
- EGF (epidermal growth factor)
- BAMBI (BMP and activin membrane bound inhibitor)
- SMAD3 (SMAD family member 3)
- TGFB1 (transforming growth factor beta 1)
- SMAD2 (SMAD family member 2)
- FBN1 (fibrillin 1)
- TFE3 (transcription factor binding to IGHM enhancer 3)
- SERPINE1 (serpin family E member 1)
- STAT3 (signal transducer and activator of transcription 3)
- LTBP3 (latent transforming growth factor beta binding protein 3)
- FKBP1A (FKBP prolyl isomerase 1A)
- TGFBR3 (transforming growth factor beta receptor 3)
- SMAD9 (SMAD family member 9)
- LEF1 (lymphoid enhancer binding factor 1)
- TGIF1 (TGFB induced factor homeobox 1)
- JAK1 (Janus kinase 1)
- ZFYVE9 (zinc finger FYVE-type containing 9)
- LEFTY1 (left-right determination factor 1)
- TNF (tumor necrosis factor)
- LTBP1 (latent transforming growth factor beta binding protein 1)
- ADAMTS10 (ADAM metallopeptidase with thrombospondin type 1 motif 10)
- ENG (endoglin)
- SPP1 (secreted phosphoprotein 1)
- IFNG (interferon gamma)
- ZNF423 (zinc finger protein 423)
- JUN (Jun proto-oncogene, AP-1 transcription factor subunit)
- RUNX2 (RUNX family transcription factor 2)
- ADAMTSL2 (ADAMTS like 2)
- SMAD5 (SMAD family member 5)
- NOG (noggin)
- FOXH1 (forkhead box H1)
- WNT1 (Wnt family member 1)
- CTNNB1 (catenin beta 1)
